Ehlers-Danlos syndrome musculocontractural type 2
Xenopus laevis, Alliance of Genome Resources disease annotations

An Ehlers-Danlos syndrome that is characterized by progressive multisystem fragility-related manifestations, including joint dislocations and deformities; skin hyperextensibility, bruisability, and fragility, with recurrent large subcutaneous hematomas; cardiac valvular, respiratory, gastrointestinal, and ophthalmologic complications; and myopathy, featuring muscle hypoplasia, muscle weakness, and an abnormal muscle fiber pattern in histology in adulthood, resulting in gross motor developmental delay and that has material basis in homozygous mutation in the DSE gene on chromosome 6q22.

Identifier: DOID:0080737
Synonyms: DSE-RELATED CONDITION; EDSMC2
Parent terms: is a autosomal recessive disease; is a arthrogryposis multiplex congenita; is a clubfoot; is a Ehlers-Danlos syndrome; is a Adducted Thumbs Syndrome
Evidence codes: IEA electronic annotation

Associated genes (2):
- dse.L (dermatan sulfate epimerase L homeolog): implicated via orthology, IEA based on DSE (Hsa)
- dse.S (dermatan sulfate epimerase S homeolog): implicated via orthology, IEA based on DSE (Hsa)
